Organism: Homo sapiens
Source: Harmonizome dataset GO Cellular Component Annotations 2015
Set type: cellular component

Genes (8):
BIN1, UCN, UCN3, TNFRSF1B, DAGLA, CRH, CRHBP, MGLL

Set: varicosity
Non-terminal inflated portion of the axon, containing the specialized apparatus necessary to release neurotransmitters. (Gene Ontology, GO_0043196)
Link: http://amigo.geneontology.org/amigo/term/GO:0043196
